Pecentumvirus A511: curated Gene Ontology annotations
Source: UniProt-GOA
Evidence codes: IDA direct assay

virus tail, sheath (cellular component, GO:0098027)
- tsh (Tail sheath protein subtilisin-like domain-containing protein): part of, IDA PMID:24673724
